calcium ion export across plasma membrane (GO:1990034)
Homo sapiens, miEAA, GO Annotations indirect mature

microRNAs (214):
hsa-miR-6814-5p, hsa-miR-3909, hsa-miR-5588-3p, hsa-miR-331-5p, hsa-miR-192-5p, hsa-miR-4760-3p, hsa-miR-940, hsa-miR-5197-5p, hsa-miR-140-3p, hsa-miR-523-5p, hsa-miR-181b-5p, hsa-miR-548as-3p, hsa-miR-1247-3p, hsa-miR-4509, hsa-miR-944, hsa-miR-4282, hsa-miR-339-5p, hsa-miR-4723-3p, hsa-miR-3188, hsa-miR-556-5p, hsa-miR-6807-5p, hsa-miR-500a-5p, hsa-miR-5699-3p, hsa-miR-371b-5p, hsa-miR-6831-5p,
hsa-miR-548ay-3p, hsa-miR-6771-5p, hsa-miR-6089, hsa-miR-6792-3p, hsa-miR-4469, hsa-miR-485-5p, hsa-miR-2276-5p, hsa-miR-196b-5p, hsa-miR-6860, hsa-miR-3150b-5p, hsa-miR-6828-5p, hsa-miR-642b-5p, hsa-miR-4302, hsa-miR-23a-5p, hsa-miR-6849-3p, hsa-miR-661, hsa-miR-518d-5p, hsa-miR-1236-3p, hsa-miR-526a-5p, hsa-miR-4753-5p, hsa-miR-6801-5p, hsa-miR-215-5p, hsa-miR-106b-5p, hsa-miR-302a-5p, hsa-miR-520c-5p,
hsa-miR-6086, hsa-miR-6892-3p, hsa-miR-548at-3p, hsa-miR-7977, hsa-miR-483-3p, hsa-miR-4319, hsa-miR-4793-3p, hsa-miR-5008-5p, hsa-miR-26a-5p, hsa-miR-7703, hsa-miR-150-5p, hsa-miR-204-5p, hsa-miR-6884-5p, hsa-miR-561-5p, hsa-miR-7844-5p, hsa-miR-1297, hsa-miR-20a-5p, hsa-miR-124-3p, hsa-miR-6769b-3p, hsa-miR-4683, hsa-miR-548aa, hsa-miR-3622b-5p, hsa-miR-23b-5p, hsa-miR-345-3p, hsa-miR-522-5p,
hsa-miR-4713-5p, hsa-miR-664a-3p, hsa-miR-4668-5p, hsa-miR-196a-3p, hsa-miR-125a-5p, hsa-miR-6845-3p, hsa-miR-17-5p, hsa-miR-4777-5p, hsa-miR-665, hsa-miR-6720-3p, hsa-miR-6749-3p, hsa-miR-93-5p, hsa-miR-208a-5p, hsa-miR-4768-3p, hsa-miR-5586-3p, hsa-miR-1238-3p, hsa-miR-371a-5p, hsa-miR-670-3p, hsa-miR-6851-3p, hsa-miR-7-5p, hsa-miR-6077, hsa-miR-6776-3p, hsa-miR-373-5p, hsa-miR-642a-5p, hsa-miR-519c-5p,
hsa-miR-196a-5p, hsa-miR-519d-3p, hsa-miR-498-5p, hsa-miR-7110-3p, hsa-miR-759, hsa-miR-3166, hsa-miR-939-3p, hsa-miR-2116-3p, hsa-miR-4433a-3p, hsa-miR-6746-5p, hsa-miR-4693-3p, hsa-miR-4426, hsa-miR-10b-5p, hsa-miR-4310, hsa-miR-873-5p, hsa-miR-4662b, hsa-miR-455-3p, hsa-miR-518f-5p, hsa-miR-1827, hsa-miR-20b-3p, hsa-miR-2355-3p, hsa-miR-3183, hsa-miR-6720-5p, hsa-miR-2467-5p, hsa-miR-6881-3p,
hsa-miR-1285-3p, hsa-miR-181c-5p, hsa-miR-616-5p, hsa-miR-3664-3p, hsa-miR-6830-5p, hsa-miR-142-3p, hsa-miR-532-3p, hsa-miR-6852-3p, hsa-miR-658, hsa-miR-5697, hsa-miR-5189-5p, hsa-miR-4733-5p, hsa-miR-4421, hsa-let-7a-5p, hsa-miR-372-5p, hsa-miR-340-5p, hsa-miR-3613-3p, hsa-miR-4252, hsa-miR-6873-3p, hsa-miR-6499-3p, hsa-miR-193b-3p, hsa-miR-4316, hsa-miR-1324, hsa-miR-3606-3p, hsa-miR-7157-5p,
hsa-miR-510-5p, hsa-miR-5193, hsa-miR-4722-5p, hsa-miR-593-5p, hsa-miR-3914, hsa-miR-183-5p, hsa-miR-362-5p, hsa-miR-3927-3p, hsa-miR-4649-3p, hsa-miR-510-3p, hsa-miR-508-5p, hsa-miR-27b-5p, hsa-miR-6509-5p, hsa-miR-10a-5p, hsa-miR-1270, hsa-miR-6893-5p, hsa-miR-513c-3p, hsa-miR-4424, hsa-miR-877-3p, hsa-miR-181a-5p, hsa-miR-519a-5p, hsa-miR-6512-3p, hsa-miR-615-3p, hsa-miR-4691-5p, hsa-miR-3975,
hsa-miR-2114-5p, hsa-miR-4647, hsa-miR-766-3p, hsa-miR-548t-3p, hsa-miR-6831-3p, hsa-miR-4797-5p, hsa-miR-208b-5p, hsa-miR-125b-5p, hsa-miR-612, hsa-miR-518e-5p, hsa-miR-20b-5p, hsa-miR-6715b-3p, hsa-miR-6516-5p, hsa-miR-18b-3p, hsa-miR-500b-5p, hsa-miR-5690, hsa-miR-660-3p, hsa-miR-181d-5p, hsa-miR-627-3p, hsa-miR-620, hsa-miR-377-5p, hsa-miR-6808-5p, hsa-miR-4732-3p, hsa-miR-6817-3p, hsa-miR-26b-5p,
hsa-miR-6761-5p, hsa-miR-3150a-5p, hsa-miR-4695-5p, hsa-miR-676-3p, hsa-miR-519b-5p, hsa-miR-548ap-3p, hsa-miR-4465, hsa-miR-670-5p, hsa-miR-6715a-3p, hsa-miR-3187-5p, hsa-miR-513a-3p, hsa-miR-1292-3p, hsa-miR-4324, hsa-miR-6854-5p
